# Lung_not_cancer_Golpon04_242genes

Organism: Homo sapiens
Source: GeneSigDB
Tissue: Lung not cancer
Study organism: Human
Platform: affy_HuGeneFL
Source paper: PMID 15284076, TableE21

Table E2: Differences in expression between NML and ADL

Genes (218):
PBXIP1, GPR31, ATP5PF, LRPPRC, LBR, ACKR3, GCDH, RP11-473I1.1, TBCB, RARS1, CASP9, MAP4, ITPK1, FH, ARSD, DSTN, ATP5F1A, BECN1, TXN, DBI, SPARCL1, RO60, STAB1, PPP1R10, NR2F2,
RPS6, PSMC5, PEPD, SURF1, SSBP1, SDHA, EFNB1, SUMO1, SOD1, AC068533.7, KB-1995A5.13, NEDD8, SF3B3, RPL23, PDHB, LAMA2, TUBG1, PSMC1, COPS5, PON2, BMP4, RP11-87C12.2, SMS, PWP1, MRPL58,
SLC39A7, SLC25A6, PSMB3, COX8A, GOT2, PSMD1, COMMD1, PSMB2, PMPCA, MRPL23, SRP9, MGAT1, MCM3, TAF15, NR2C1, SSRP1, IQGAP1, TOMM20, COASY, CLEC2B, POLD2, SLC18A2, ADAM9, PGC, PRDX3,
NDUFS8, UQCRB, TMOD1, PTPRJ, MDH1, TMEM106A, PTDSS1, DLD, LDHB, VDR, RPS27A, SPARC, KHDRBS1, RPS24, RPS25, DAP3, SAP18, UQCRC1, TALDO1, EIF2S2, RAB3GAP1, CLTC, TCF4, QSOX1, RPL7,
CLPP, COX7B, HNRNPA1, IRAK1, RP13-507I23.1, GALT, DHODH, SEPHS2, RB1, CDK4, NUP88, HCAR3, SARS1, CLTA, HK1, PSMA1, PPT2, NELFE, ACP2, DDX1, IMPDH2, FAM50A, GYS1, RAD23A, ME1,
PDHA1, ACY1, COX5A, COXFA4, COX17, H2AZ1, TCEAL1, PSMC3, SDHC, AKAP6, KIF20B, ALDH4A1, USP5, POLG, CANX, TM9SF4, EP300, TMPO, ACVRL1, SLC25A5, PSMA5, ZNF117, TGFB2, PSMB7, TAF9,
HNRNPU, GEM, YIF1A, PSMB4, ATP5F1C, ATP5F1D, MYO1C, RABGGTB, SLC25A10, DAG1, PRDM2, EXOSC10, COPB2, PTGS2, SMARCD2, ARPC2, TRIB1, SET, GNPDA1, ANXA11, XRCC6, HAX1, YBX1, SNRPB2, TCOF1,
RPL35A, TMEM97, GARS1, RP11-490H24.5, UMPS, FKBP2, RGP1, PLAAT3, AARS1, NACA, COPS6, ACAP2, NDUFV2, COX6C, RABEPK, AIMP2, RIDA, COX5B, USP13, ETFA, PDAP1, SNORA62, RHOA, EIF2B5, SNORD58C,
NAP1L1, EMG1, DNAJC7, NMT1, RPS6KA2, COMT, TERF1, HNRNPH1, PSMD4, ANP32A, GSS, VBP1, GATD3, HNRNPH2, ANP32B, MYLK, COX7A2, THRA
